anaerobic ribonucleoside-triphosphate reductase complex
Pseudomonas aeruginosa PAO1, Gene Ontology annotations

An enzyme complex composed of 4 subunits, 2 copies of the large protein (nrdD in E. coli) and 2 copies of the small protein (nrdG in E. coli). It catalyzes the generation of 2'deoxyribonucleotides under anaerobic growth conditions. The larger subunit is the catalytic unit that is activated by the smaller iron-binding subunit.

Identifier: GO:0031250
Parent terms: is a catalytic complex; part of cytoplasm
Aspect: cellular component
Evidence codes: IBA biological aspect of ancestor

Genes annotated directly (2):
- PA2726 (radical activating enzyme): part of, IBA
- nrdD (anaerobic ribonucleoside triphosphate reductase): part of, IBA
